Set: PMC7092730 F1
Species: Homo sapiens
Database: Enrichr library PFOCR Pathways 2023
Study: PMC7092730
Set type: genes read from a pathway figure of a published paper
Resource: https://pfocr.wikipathways.org/

Genes (10):
- BMP2 (bone morphogenetic protein 2)
- EBF2 (EBF transcription factor 2)
- EBP (EBP cholestenol delta-isomerase)
- EHMT1 (euchromatic histone lysine methyltransferase 1)
- IGF1 (insulin like growth factor 1)
- MAK (male germ cell associated kinase)
- MSX1 (msh homeobox 1)
- MYF5 (myogenic factor 5)
- PAX7 (paired box 7)
- PRDM16 (PR/SET domain 16)
